T-box transcription factor T (TBXT)
Therapeutic Target Database, clinical trial target

Gene: T
Synonyms: T; Protein T
Function: Involved in the transcriptional regulation of genes required for mesoderm formation and differentiation. Binds to a palindromic site (called T site) and activates gene transcription when bound to such a site.

Drugs by highest clinical status
Phase 2: GI-6301
